Organism: Homo sapiens
Source: miEAA, GO Annotations indirect mature

microRNAs (11):
hsa-miR-29b-3p hsa-miR-15b-5p hsa-miR-24-3p hsa-miR-335-5p hsa-miR-125a-5p hsa-miR-15a-5p hsa-miR-409-3p hsa-miR-26b-5p hsa-miR-16-5p hsa-miR-181a-5p hsa-miR-27a-3p

microRNA set: positive regulation of tumor necrosis factor (ligand) superfamily member 11 production (GO:2000309)
